Gene list: mitotic chromosome condensation (GO:0007076)
Species: Caenorhabditis elegans
Database: WormEnrichr library GO Biological Process GeneRIF Predicted zscore
Set type: genes predicted for the term from their co-expression with genes already linked to it

Genes (200):
act-2, ani-1, ari-1.4, arle-14, asd-1, attf-2, B0205.1, bath-41, brc-1, brf-1, bub-3, bud-31, C02B10.4, C08F8.3, C09H10.5, C50B6.3, ccep-97, ccr-4, cdc-25.1, cdk-1, cdl-1, ced-2, ced-4, ced-9, chk-1,
cks-1, cpsf-4, crn-1, ctf-4, cyb-1, cyb-2.1, cyb-2.2, cyk-4, D2030.8, daf-18, dnj-23, dnsn-1, dpff-1, drsh-1, dscc-1, dsh-2, dvc-1, efl-1, ergo-1, evl-18, F07H5.10, F10E9.3, F13A7.14, F14D7.2, F14H3.4,
F14H3.5, F25H2.4, F26A1.1, F26F4.5, F26G5.1, F31B9.3, F40F8.11, F41G3.6, F48A11.4, F54D5.5, F56F11.4, fem-2, fsn-1, fzy-1, gfl-1, gld-3, gln-6, gpd-1, grp-1, haps-1, hcp-6, hda-1, hel-1, hrpa-1, hrpf-2,
hsr-9, htz-1, icp-1, ifet-1, isw-1, jhdm-1, jmjd-2, K05C4.7, K07A1.17, K09E3.7, kle-2, lag-1, lex-1, lin-53, lin-54, lin-65, lsd-1, M01E5.3, mbtr-1, mcm-10, mcm-2, mcm-3, mcm-4, mcm-7, meg-1,
meg-2, meg-3, meg-4, mei-1, mes-4, mex-1, mex-5, mex-6, mig-5, mis-12, mrg-1, nasp-2, npp-10, npp-18, npp-19, npp-8, nrd-1, oma-2, orc-1, orc-3, orc-4, par-2, pbrm-1, pcn-1, picc-1,
pid-3, pie-1, pig-1, plk-1, pola-1, pos-1, pph-4.2, pqn-51, pqn-59, pri-1, psf-3, puf-6, R05H5.3, R09F10.3, rad-51, rae-1, ran-1, rfc-1, rfc-3, rif-1.1, rnr-1, rpa-2, rpb-3, rsa-2, rsp-2,
rsp-4, rsp-6, rtfo-1, sam-4, saps-1, sas-6, scc-1, sgo-1, ska-1, smo-1, spat-1, spn-4, ssup-72, sup-17, swsn-2.2, swsn-6, swsn-7, T09B9.1, T12G3.6, T19H12.2, T20F5.6, T28D9.4, tam-1, tba-1, tba-2,
tbb-1, tbp-1, tdpt-1, top-2, tost-1, trcs-2, tsp-12, ubc-9, ubxn-4, ulp-2, unc-59, ung-1, vrk-1, W06B4.1, wapl-1, wdr-5.1, wdr-5.3, wee-1.3, xpo-1, xpo-2, Y37E11AL.3, Y4C6B.1, ZC53.1, zen-4, zipt-2.4
